plasma lipoprotein particle remodeling (GO:0034369)
Homo sapiens, miEAA, GO Annotations indirect mature

microRNAs (1):
- hsa-miR-335-5p
